NEK1 (NIMA related kinase 1)
Homo sapiens, KEA3, STRING.bind library

Content: physical partners from STRING

Interacting proteins (9):
NEK7 VDAC1 VTN RPGRIP1L SPATA7 NEK6 CFAP410 NEK5 XRCC5
